Gene set: posterior presumptive neural plate
Species: Danio rerio
Database: FishEnrichr library Anatomy GeneRIF Predicted zscore
Set type: genes predicted for the term from their co-expression with genes already linked to it

Genes (49):
- alcamb (activated leukocyte cell adhesion molecule b)
- ascl1b (achaete-scute family bHLH transcription factor 1b)
- boc (BOC cell adhesion associated, oncogene regulated)
- cdh2 (cadherin 2, type 1, N-cadherin (neuronal))
- cdon (cell adhesion associated, oncogene regulated)
- cemip2 (cell migration inducing hyaluronidase 2)
- col4a5 (collagen type IV alpha 5 chain)
- col4a6 (collagen, type IV, alpha 6)
- crabp2a (cellular retinoic acid binding protein 2, a)
- dbx1b (developing brain homeobox 1b)
- dla (deltaA)
- dld (deltaD)
- dlx3b (distal-less homeobox 3b)
- epha4a (eph receptor A4a)
- fgfr2 (fibroblast growth factor receptor 2)
- foxc1a (forkhead box C1a)
- frem1b (Fras1 related extracellular matrix 1b)
- gbx2 (gastrulation brain homeobox 2)
- gli1 (GLI family zinc finger 1)
- gli2a (GLI family zinc finger 2a)
- gli2b (GLI family zinc finger 2b)
- gpc4 (glypican 4)
- her12 (hairy-related 12)
- her8a (hairy-related 8a)
- hoxb1a (homeobox B1a)
- hoxd4a (homeobox D4a)
- isl2a (ISL LIM homeobox 2a)
- lamb1a (laminin subunit beta 1a)
- mdka (midkine a)
- meis1b (Meis homeobox 1 b)
- neurog1 (neurogenin 1)
- notch3 (notch receptor 3)
- nr2f1a (nuclear receptor subfamily 2, group F, member 1a)
- nrarpa (NOTCH regulated ankyrin repeat protein a)
- olig4 (oligodendrocyte transcription factor 4)
- pcdh18b (protocadherin 18b)
- pou3f2b (POU class 3 homeobox 2b)
- ptch2 (patched 2)
- rax (retina and anterior neural fold homeobox)
- six3b (SIX homeobox 3b)
- smo (smoothened, frizzled class receptor)
- sox2 (SRY-box transcription factor 2)
- sox9a (SRY-box transcription factor 9a)
- tbx2b (T-box transcription factor 2b)
- tfap2a (transcription factor AP-2 alpha)
- wls (Wnt ligand secretion mediator)
- wnt5b (wingless-type MMTV integration site family, member 5b)
- yap1 (Yes1 associated transcriptional regulator)
- znf503 (zinc finger protein 503)
